Rapgef3 (Rap guanine nucleotide exchange factor (GEF) 3)
Mus musculus, TransmiR v3, literature

Activated microRNAs (1):
- mmu-mir-124: PMID 22365550
